# ZNF425 (zinc finger protein 425)

Organism: Homo sapiens
Source: ChEA3 tissue library, retina
Content: genes co-expressed with the factor in samples of this tissue

Co-expressed genes (300):
SUFU, CUL7, HOGA1, APOM, SMO, NICN1, AK3P3, PIGO, GLB1L, H6PD, ABRAXAS1, VGLL4, TSPAN32, DOCK7, IL17RD, RBM43, HACD1, ENO4, ZNF517, ARL9, PCDH7, CABCOCO1, TLCD4-RWDD3, C2orf76, CEL,
TMEM80, FAM86C2P, TMEM150A, MED18, TBC1D14, MAB21L2, SPMIP4, ARMH1, PHETA1, PCDHGA4, RP4-740C4.5, RTKN, ASAP3, GULP1, TNFAIP8, LCN12, ANKRD16, LPCAT3, CCDC71, LTA4H, TIRAP, PANK1, TMEM164, RPL7L1P1, TRIM17,
MED20, P3H1, PRDM16, PRDM11, ANXA9, SYT17, TMEM64, ERMAP, CCDC160, DENND10, WASHC2EP, IL17RE, THNSL1, KCTD21, CCDC74A, KRTCAP3, ZBED3, CYB561D2, MINDY1, ALKBH4, FAM86JP, CNTNAP3P5, HDHD3, OSTC, KCND2,
OXER1, CTC-455F18.3, ALG6, ADCK1, SLC18A3, RPL17P50, MISO1, WDSUB1, GPX7, FAM178B, MITF, TBC1D13, CFAP300, HPN, CLCN2, CCDC28A-AS1, NLRX1, MAN2A1, PRMT6, GNG5, PPFIBP2, TMEM179B, NBPF25P, NANOS1, TJAP1,
DUSP4, MTRES1, C8orf88, TMEM17, SARDH, KYAT3, ABCA2, FCF1P2, PFN4, STOX1, RPRM, CCDC74B, DHRS12, KLHDC8B, ACY1, PLCD1, SMIM1, RWDD3, WHR1, G6PC3, SLC33A1, C1DP1, ARSD, CPT2, COL11A2,
PCDH17, PLXNB1, ATP5PBP5, MCEE, POMT1, GBGT1, TRMO, VILL, MOSPD3, POU5F1P6, CCDC28B, ABHD4, LIPT1, TMCC3, IL17RC, TSKU, TMEM135, MYRF, SOSTDC1, SSR2, DAAM2, PTK2B, AGPAT1, DVL3, RPL6P7,
FBXW8, MRPL44, CNPY2, RP11-43P8.2, GAB1, DPM2, RNF2P1, SYTL3, SHISA5, TBPL1, BEST4, TFEB, NCKAP5L, BTN2A2, PRLR, CLDN19, ABCB9, GRAMD2B, TSPAN15, BCKDHB, DIPK1A, EEFSEC, SLC25A30, RPL13AP17, BMF,
EFNA4, SDHAF4, RP4-657E11.10, BTC, PARS2, B3GALT6, FADS2, MEST, SMPD2, CLIC3, SLC29A4, POGLUT2, PRKX, TMEM139, DENND1C, ADAMTS7P4, GLI2, SLC45A2, RP13-512J5.1, SUGCT, L3MBTL3, RAB38, RP11-62H7.2, DELE1, MINDY4,
GCSHP5, PLXNB3, LIPE, LHFPL6, RNF103, TPRN, KATNA1, HAND2, DUSP28, RFTN1, CD276, SERPINF2, FOXP4, PRSS33, HYAL3, TMEM235, ZNF511-PRAP1, SOX10, TMEM255A, PSKH1, SLC30A10, GSX2, KIF26B, SEMA4A, TMEM51,
CTNNAL1, SLC2A12, POLL, INTS9, AKR7A3, PLEKHG6, PDGFRB, SETMAR, TMEM98, ANAPC10, RFESD, ATOX1, SLC13A3, INTS5, VASN, SLC5A6, ACTMAP, TMEM240, FUOM, STIM1, HTR2B, KLK11, DNAJC4, SMIM19, SLC44A3,
TMEM86A, AC008171.1, XXYLT1, RP11-639F1.2, IFTAP, LRRC41, EPB41L4B, NHERF1, TRPM3, IDUA, CDKN1C, LRRC1, MFRP, PLD5, HCRTR2, GSTZ1, TP53I3, RPP25L, ZDHHC12, LRRN2, CYP51A1P3, TRIQK, RP11-104G3.2, STAMBP, MSRA,
SLC9A3, GPR78, RPL32P29, RNASE10, GMPR, FZD4, OXSM, RP11-611L7.2, LRRC20, GGT1, SDC2, C14orf93, BMP6, SPATA31H1, PARD3B, ENTPD8, SLC16A14, DPYS, OCA2, RP11-673E1.3, SLC2A1, TBC1D1, RENBP, NECAB1, GRIK4
